trigeminal nerve structural organization (GO:0021637)
Homo sapiens, miEAA, GO Annotations indirect mature

microRNAs (78):
hsa-miR-5589-5p, hsa-miR-92b-3p, hsa-miR-940, hsa-miR-4486, hsa-miR-4287, hsa-miR-196a-3p, hsa-miR-670-3p, hsa-miR-4793-3p, hsa-miR-1285-3p, hsa-miR-6867-3p, hsa-miR-425-5p, hsa-miR-4469, hsa-miR-6780a-3p, hsa-miR-5694, hsa-miR-6845-3p, hsa-miR-7851-3p, hsa-miR-92a-3p, hsa-miR-1207-3p, hsa-miR-455-3p, hsa-miR-6512-5p, hsa-miR-2276-5p, hsa-miR-1238-3p, hsa-miR-6741-3p, hsa-miR-367-3p, hsa-miR-6720-5p,
hsa-miR-4327, hsa-miR-25-3p, hsa-miR-32-5p, hsa-miR-4537, hsa-miR-642a-5p, hsa-miR-5586-3p, hsa-miR-6516-5p, hsa-miR-511-5p, hsa-miR-6805-3p, hsa-miR-7111-3p, hsa-miR-487a-3p, hsa-miR-6769b-3p, hsa-miR-1827, hsa-miR-6881-3p, hsa-miR-4649-5p, hsa-miR-3183, hsa-miR-4738-3p, hsa-miR-490-3p, hsa-miR-3187-5p, hsa-miR-612, hsa-miR-6512-3p, hsa-miR-4753-3p, hsa-miR-363-3p, hsa-miR-4252, hsa-miR-4668-5p,
hsa-miR-661, hsa-miR-5691, hsa-miR-508-5p, hsa-miR-6499-3p, hsa-miR-939-3p, hsa-miR-6808-5p, hsa-miR-6892-3p, hsa-miR-503-3p, hsa-miR-4325, hsa-miR-6849-3p, hsa-miR-6893-5p, hsa-miR-3117-5p, hsa-miR-766-3p, hsa-miR-6861-5p, hsa-miR-4685-3p, hsa-miR-154-3p, hsa-miR-335-5p, hsa-miR-6860, hsa-miR-130b-5p, hsa-miR-5189-5p, hsa-miR-7703, hsa-miR-6885-3p, hsa-miR-3192-5p, hsa-miR-3124-3p, hsa-miR-7113-3p,
hsa-miR-4723-3p, hsa-miR-6729-5p, hsa-miR-7110-3p
